# manganese ion transmembrane transport

Organism: Macaca mulatta
Source: Gene Ontology annotations
Aspect: biological process
Evidence codes: IBA biological aspect of ancestor; IEA electronic annotation

A process in which a manganese ion is transported from one side of a membrane to the other by means of some agent such as a transporter or pore.

Genes annotated directly (1):
- TMEM165 (transmembrane protein 165): involved in, IBA

Genes annotated directly: involved in, IEA (6):
ATP2C1, ATP2C2, SLC11A1, SLC11A2, SLC39A14, SLC39A8

Further genes annotated to more specific terms (1):
SLC30A10

Identifier: GO:0071421
Synonyms: manganese ion membrane transport; transmembrane manganese transport
Parent terms: is a manganese ion transport; is a monoatomic cation transmembrane transport
Child terms with annotated genes: manganese ion export across plasma membrane (1); mitochondrial manganese ion transmembrane transport (1)
